Organism: Mus musculus
Source: MSigDB 2026.2.Mm, Mammalian Phenotype Ontology

Members (616):
4930453N24Rik, Abcg5, Abhd5, Abi3bp, Acp4, Acvr2a, Adam23, Adamts2, Adamtsl2, Adgrf2, Aff3, Agap1, Agpat2, Akap9, Akr1a1, Aldh1a3, Alkbh1, Alpl, Alx1, Alx4, Ambn, Amelx, Amtn, Ank, Ankrd11,
Ano5, Antxr1, Anxa1, Ap2b1, Apaf1, Apc, Arhgap29, Arid5b, Arl6, Arsb, Asap1, Ascl5, Asphd1, Asxl1, Atf4, Atg4b, Atmin, Atpaf2, Atr, B3glct, B9d2, Barx1, Baz1b, Bbx, Bcl11b,
Bcorl1, Bex3, Bmp1, Bmp3, Bmp4, Bmp5, Bmp7, Bnc2, Bnip2, Braf, Brat1, Brd4, Cabp5, Cacna1c, Cacna1s, Camk4, Cask, Cbfb, Cbx1, Cbx2, Cbx5, Ccdc154, Ccdc39, Ccdc90b, Ccl2,
Ccn2, Ccnd1, Cdc73, Cdh3, Cdk10, Cdkn1b, Cdo1, Cdon, Cep290, Chaserr, Chd1, Chrd, Chst11, Chst14, Chtop, Chuk, Clcn5, Clcn7, Clock, Cnbp, Cnnm4, Cobll1, Col10a1, Col11a1, Col11a2,
Col1a1, Col27a1, Col2a1, Colec10, Coro1c, Cplane1, Cplane2, Cpne7, Crebbp, Crkl, Csf1, Csf1r, Csgalnact1, Csrnp1, Ctnnb1, Ctnnbip1, Ctsk, Ctsl, Cyb561, Cyb5d1, Cyp26b1, Cyp2e1, Cyp51, Daam2, Dcaf5,
Dcn, Dctn5, Ddc, Ddr2, Dhrs3, Diaph1, Dip2a, Disp1, Dkk1, Dlg1, Dlx2, Dlx5, Dlx6, Dmp1, Dmrt3, Dnah11, Dnah5, Dnai1, Dnase1l2, Dnm3os, Dnmt3a, Dnmt3b, Dock1, Dph1, Dpp9,
Drc1, Dspp, Duoxa2, Dvl3, Dym, Dync2h1, Dync2i1, Dyrk2, E2f4, E2f6, E330023G01Rik, Ece1, Eda, Edar, Edaradd, Edn1, Ednra, Ednrb, Efnb1, Egfr, Egr2, Ehbp1l1, Ehd1, Ehmt1, Eif3k,
Enam, Eps8l3, Erf, Errfi1, Esrp1, Esyt1, Etnppl, Evc, Evc2, Exoc3l2, Eya1, Fam20a, Fam20c, Fam219a, Fam227b, Fam83h, Fancc, Fanci, Fbln1, Fbn1, Fbn2, Fbxw15, Fbxw16, Fbxw18, Fbxw20,
Fgf10, Fgf13, Fgf18, Fgf20, Fgf9, Fgfr1, Fgfr2, Fgfr3, Fgfrl1, Fhip1b, Fig4, Fign, Flnb, Flvcr1, Fmc1, Fos, Foxa2, Foxc1, Foxc2, Foxf2, Foxh1, Foxi3, Foxn3, Foxn4, Fras1,
Frem1, Fst, Ftl1, Fuz, Gabrg1, Gad1, Gadl1, Gas1, Gata3, Gcn1, Gfpt2, Gja1, Gjb2, Gjb6, Gkn1, Gldc, Glg1, Gli2, Gli3, Gmpr, Gpc3, Grb2, Grem2, Gsc, Gt(ROSA)26Sor,
Gtf2ird1, Gusb, Gzmb, Hand2, Hapln1, Hat1, Hbs1l, Hcfc1, Hdac8, Hectd1, Hhat, Hipk2, Hmgb1, Hnrnph2, Hoxa2, Hoxa3, Hoxb1, Hoxb8, Hras, Hsd17b4, Hsp90aa1, Hspg2, Hyal2, Ibsp, Ide,
Ids, Idua, Ifitm5, Ifng, Ift140, Ift25, Ift27, Ift57, Ift88, Ihh, Il10, Il12b, Il1r1, Il4, Impa1, Inhba, Insig1, Irf6, Irx1, Ism1, Isx, Itch, Itga11, Itgb1, Itgb6,
Jag2, Jarid2, Jkamp, Jmjd4, Kat14, Kat6a, Kat6b, Kcnj13, Kcnj2, Kcnn4, Klf2, Klhl25, Klk4, Kmt2d, Kptn, Kremen1, Krtap9-5, Lama3, Lama5, Lamb3, Lamc2, Lef1, Lgr6, Lhx5, Limk2,
Lmna, Lmo4, Loxl3, Lpar1, Lpar4, Lrp2, Lrp4, Lrp6, Lrrk1, Ltbp1, Ltbp3, Lyn, Lztfl1, Lztr1, Mafb, Map3k11, Mast4, Mbd5, Mecom, Mecp2, Med13l, Megf8, Meis3, Memo1, Mettl5,
Mex3b, Mfsd12, Miga2, Mink1, Mir140, Mitf, Mks1, Mmp14, Mmp2, Mmp20, Mmp21, Mn1, Mnt, Morc2a, Msx1, Msx2, Mtf2, Mtmr9, Myh10, Myzap, Nabp2, Ncoa3, Ndst1, Nectin1, Nectin3,
Nedd4, Nell1, Nf2, Nfam1, Nfe2l2, Nfic, Ngfr, Nipbl, Nisch, Nkd1, Nkx2-3, Nkx3-2, Nog, Nos2, Nosip, Notum, Npepps, Nphp3, Npr2, Nsd2, Nsun2, Nubp2, Nxn, Oas1c, Odaph,
Os9, Osr2, Ostm1, Otud7a, Otulin, Otx2, Pabir2, Pak1ip1, Pappa2, Papss2, Parva, Pax1, Pax6, Pax7, Pax9, Pbx1, Pbx3, Pcsk6, Pdgfra, Pdgfrb, Pdpk1, Pds5b, Pdss2, Peak1, Peds1,
Pex2, Pfas, Pgap1, Phex, Pias1, Pibf1, Pigv, Pitx1, Pitx2, Pkd1, Pkdcc, Pkhd1, Plxnd1, Pole4, Polr1b, Postn, Pou1f1, Pou3f3, Ppp2r1b, Prdm16, Prdm8, Prickle1, Prkra, Prrx1, Prss47,
Prtg, Psip1, Psph, Ptbp2, Ptch1, Pth1r, Pthlh, Ptk7, Ptpn9, Pvr, Qsox1, Rai1, Rara, Rasl11b, Rbbp7, Recql4, Relt, Rfng, Rgs2, Rhobtb3, Rims4, Rlbp1, Robo1, Rogdi, Ropn1l,
Ror2, Rpgrip1l, Rpl38, Rps6ka3, Rspo2, Runx2, Ryk, Sall4, Samm50, Satb2, Sc5d, Schip1, Scube1, Scyl1, Setd5, Sfn, Sgpl1, Sh3bp2, Sh3pxd2a, Sh3pxd2b, Shh, Shox2, Sik3, Sim2, Sirt1,
Sirt6, Six1, Ska1, Ski, Slc10a7, Slc20a2, Slc24a4, Slc25a21, Slc26a2, Slc27a4, Slc38a10, Slc39a13, Slc4a2, Slc4a4, Slc6a3, Slc6a5, Slco4c1, Slx4, Smad2, Smarca4, Smg1, Smoc1, Smpd3, Snx10, Sos1,
Sostdc1, Sox11, Sox3, Sox9, Sp3, Sp6, Sp8, Sparc, Spi1, Spred1, Spry2, Spry4, Src, Ssr2, Ssu2, Stag1, Strada, Sufu, Tbx1, Tbx15, Tbx22, Tchp, Tcirg1, Tcof1, Tead1,
Tent5a, Tet1, Tfap2a, Tgds, Tgfa, Tgfb1, Tgfb2, Tgif1, Tiparp, Tmco1, Tmem107, Tmem161b, Tmem216, Tmem273, Tmem67, Tmem94, Tnf, Tnfrsf11a, Tnfrsf11b, Tnfsf11, Tnn, Tom1l2, Tppp3, Traf6, Trappc10,
Trex1, Trp53bp2, Trp63, Trps1, Ttc28, Twist1, Twsg1, Tyk2, Tyro3, Uros, Vax1, Vegfa, Vps25, Vwde, Wdr11, Wdr19, Wdr72, Wiz, Wnt10a, Wnt5a, Wnt9a, Wsb2, Wwp2, Wwtr1, Xrcc5,
Xylt1, Ybx1, Ypel2, Zc2hc1b, Zdhhc20, Zeb1, Zfand5, Zfat, Zfhx4, Zfp366, Zfp521, Zfp950, Zic3, Zic5, Zmpste24, Zzef1

Set: MP_ABNORMAL_VISCEROCRANIUM_MORPHOLOGY
any structural anomaly of the part of the skull that comprises the facial bones
Exact source: MP:0005274
